GO term: positive regulation of mesenchymal stem cell migration
Species: Gallus gallus
Database: Gene Ontology annotations
Description: Any process that activates or increases the frequency, rate or extent of mesenchymal stem cell migration.
Identifier: GO:1905322
Synonyms: up regulation of mesenchymal stem cell migration; up-regulation of mesenchymal stem cell migration; upregulation of mesenchymal stem cell migration
Parent terms: is a positive regulation of cell migration; is a regulation of mesenchymal stem cell migration
Regulates: positively regulates mesenchymal stem cell migration
Aspect: biological process
Evidence codes: IEA electronic annotation

Genes annotated directly (1):
- FBXO5 (F-box protein 5): involved in, IEA
